Organism: Mus musculus
Source: miEAA, miRPathDB GO Biological process mature

microRNAs (6):
- mmu-miR-148a-3p
- mmu-miR-148b-3p
- mmu-miR-201-5p
- mmu-miR-125b-2-3p
- mmu-miR-1960
- mmu-miR-152-3p

microRNA set: atrial septum development
